Organism: Canis lupus familiaris
Source: Gene Ontology annotations
Aspect: molecular function
Evidence codes: IEA electronic annotation; ISS sequence or structural similarity

Genes annotated directly (5):
- CLN3 (CLN3 lysosomal/endosomal transmembrane protein, battenin): enables, IEA; ISS
- CLN6 (CLN6 transmembrane ER protein): enables, ISS; IEA
- MANF (mesencephalic astrocyte derived neurotrophic factor): enables, IEA
- PPT1 (palmitoyl-protein thioesterase 1): enables, IEA
- TPP1 (tripeptidyl peptidase 1): enables, IEA; ISS

GO term: sulfatide binding
Binding to sulfatide, also known as 3-O-sulfogalactosylceramide, SM4, or sulfated galactocerebroside. Sulfatide is a class of sulfoglycolipid, which are glycolipids that contain a sulfate group.
Identifier: GO:0120146
Synonyms: 3-O-sulfogalactosylceramide binding; SM4 binding; sulfated galactocerebroside binding
Parent terms: is a glycolipid binding
